SLC5A1 (Homo sapiens): relations recorded in curated interaction databases

SLC5A1 interacts with AXL (IntAct/BioGRID) [PMID 35384245]; CD63 (BioGRID) [PMID 33961781]; EGFR (IntAct) [PMID 18455122]; HSPA1A (BioGRID/HPRD) [PMID 12082088]; HSPA1B (BioGRID/HPRD) [PMID 12082088]; HSPA7 (BioGRID) [PMID 12082088]; MUC5AC (BioGRID) [PMID 33961781]; PAWR (BioGRID) [PMID 15090548]; RIGI (BioGRID) [PMID 32513696]; XRCC1 (BioGRID) [PMID 33961781].